Organism: Danio rerio
Source: Gene Ontology annotations
Aspect: molecular function
Evidence codes: IEA electronic annotation; ISS sequence or structural similarity

Genes annotated directly (2):
- hdac3: enables, IEA; ISS
- hdac8: enables, IEA; ISS

Genes annotated directly: enables, IEA (7):
- cited1 (Cbp/p300 interacting transactivator with ED-rich tail 1)
- hdac1
- hdac11
- hdac4
- hdac5
- hdac7a
- hdac9b

GO term: histone deacetylase activity, hydrolytic mechanism
Catalysis of the reaction: H2O + N6-acetyl-L-lysyl-[histone] = acetate + L-lysyl-[histone].
Identifier: GO:0141221
Synonyms: histone deacetylase activity, NAD-independent
Parent terms: is a histone deacetylase activity; is a hydrolase activity, acting on carbon-nitrogen (but not peptide) bonds, in linear amides
